microRNA set: cell division
Species: Homo sapiens
Database: miEAA, miRPathDB GO Biological process mature

microRNAs (55):
hsa-let-7b-5p, hsa-miR-1-3p, hsa-miR-103a-3p, hsa-miR-107, hsa-miR-130a-3p, hsa-miR-132-3p, hsa-miR-1471, hsa-miR-148a-3p, hsa-miR-149-5p, hsa-miR-152-3p, hsa-miR-15a-5p, hsa-miR-15b-5p, hsa-miR-16-1-3p, hsa-miR-16-5p, hsa-miR-181b-5p, hsa-miR-181c-5p, hsa-miR-181d-5p, hsa-miR-182-5p, hsa-miR-186-5p, hsa-miR-1911-5p, hsa-miR-192-5p, hsa-miR-193b-3p, hsa-miR-195-5p, hsa-miR-196a-5p, hsa-miR-196b-5p,
hsa-miR-19a-3p, hsa-miR-19b-3p, hsa-miR-203a-3p, hsa-miR-21-5p, hsa-miR-212-3p, hsa-miR-215-5p, hsa-miR-221-3p, hsa-miR-223-3p, hsa-miR-26a-5p, hsa-miR-29a-3p, hsa-miR-29b-3p, hsa-miR-301b-3p, hsa-miR-30c-5p, hsa-miR-323a-3p, hsa-miR-324-3p, hsa-miR-324-5p, hsa-miR-34a-5p, hsa-miR-424-5p, hsa-miR-4428, hsa-miR-4524a-5p, hsa-miR-4524b-5p, hsa-miR-494-3p, hsa-miR-497-5p, hsa-miR-503-5p, hsa-miR-5682,
hsa-miR-574-3p, hsa-miR-615-3p, hsa-miR-6838-5p, hsa-miR-92a-3p, hsa-miR-96-5p
